RET G691S mutant (RET G691S)
Therapeutic Target Database, patented-recorded target

Gene: RET
Synonyms: RET51 G691S mutant; Proto-oncogene tyrosine-protein kinase receptor Ret G691S mutant; Proto-oncogene c-Ret G691S mutant; PTC G691S mutant; Cadherin family member 12 G691S mutant; CDHR16 G691S mutant; CDHF12 G691S mutant
Class: Kinase
EC number: EC 2.7.10.1
Function: Phosphorylates PTK2/FAK1. Regulates both cell death/survival balance and positional information. Required for the molecular mechanisms orchestration during intestine organogenesis; involved in the development of enteric nervous system and renal organogenesis during embryonic life, and promotes the formation of Peyer's patch-like structures, a major component of the gut-associated lymphoid tissue. Modulates cell adhesion via its cleavage by caspase in sympathetic neurons and mediates cell migration in an integrin (e. g. ITGB1 and ITGB3)-dependent manner. Involved in the development of the neural crest. Active in the absence of ligand, triggering apoptosis through a mechanism that requires receptor intracellular caspase cleavage. Acts as a dependence receptor; in the presence of the ligand GDNF in somatotrophs (within pituitary), promotes survival and down regulates growth hormone (GH) production, but triggers apoptosis in absence of GDNF. Regulates nociceptor survival and size. Triggers the differentiation of rapidly adapting (RA) mechanoreceptors. Mediator of several diseases such as neuroendocrine cancers; these diseases are characterized by aberrant integrins-regulated cell migration. Mediates, through interaction with GDF15-receptor GFRAL, GDF15-induced cell-signaling in the brainstem which induces inhibition of food-intake. Activates MAPK- and AKT-signaling pathways. Isoform 1 in complex with GFRAL induces higher activation of MAPK-signaling pathway than isoform 2 in complex with GFRAL. Receptor tyrosine-protein kinase involved in numerous cellular mechanisms including cell proliferation, neuronal navigation, cell migration, and cell differentiation upon binding with glial cell derived neurotrophic factor family ligands.

Drugs by highest clinical status
Patented: Benzo(b)carbazol-11-one compound 2 (inhibitor)
